Curated Gene Ontology annotations of one organism
Evidence codes: IMP mutant phenotype; ISS sequence or structural similarity

glycerol kinase activity (molecular function, GO:0004370)
- glpK (Glycerol kinase): enables, ISS

peptidoglycan glycosyltransferase activity (molecular function, GO:0008955)
- pbpA (Penicillin-binding protein 1A): enables, ISS

serine-type D-Ala-D-Ala carboxypeptidase activity (molecular function, GO:0009002)
- pbpA: enables, ISS

glycerol metabolic process (biological process, GO:0006071)
- glpK: involved in, ISS

positive regulation of asexual sporulation resulting in formation of a cellular spore (biological process, GO:0043945)
- codY (Global transcriptional regulator CodY): involved in, IMP PMID:28052992

Organism: Clostridium perfringens SM101
